GO term: general transcription initiation factor activity
Species: Drosophila melanogaster
Database: Gene Ontology annotations
Description: A molecular function required for core promoter activity that mediates the assembly of the RNA polymerase holoenzyme at promoter DNA to form the pre-initiation complex (PIC). General transcription factors (GTFs) bind to and open promoter DNA, initiate RNA synthesis and stimulate the escape of the polymerase from the promoter. Not all subunits of the general transcription factor are necessarily present at all promoters to initiate transcription. GTFs act at each promoter, although the exact subunit composition at individual promoters may vary.
Identifier: GO:0140223
Synonyms: basal transcription factor activity; general transcription factor activity; GTF activity
Parent terms: is a molecular_function
Child terms with annotated genes: RNA polymerase III general transcription initiation factor activity (6); RNA polymerase I general transcription initiation factor activity (1); RNA polymerase II general transcription initiation factor activity (31)
Aspect: molecular function
Evidence codes: IBA biological aspect of ancestor; IEA electronic annotation

Genes annotated directly (3):
- NC2beta (Negative Cofactor 2beta): enables, IEA
- Trf (TBP-related factor): enables, IBA
- Trf2 (TATA box binding protein-related factor 2): enables, IBA

Further genes annotated to more specific terms (34):
Taf4, Taf5, Trf4, Taf1, Taf13, Taf7, TfIIB, TfIIA-S, Saf6, Taf11, Tbp, TfIIA-S-2, TfIIFalpha, CG42588, TfIIEbeta, l(2)37Cd, Taf10b, Trf5, Brf, CG7099, CG8950, mrn, Taf12, NC2alpha, mia,
Taf2, Tif-IA, nht, Taf6, Tfb4, Ssl1, TfIIA-L, Taf10, Taf9
